Set: Idiopathic pulmonary hypertension
Species: Homo sapiens
Database: Enrichr library Rare Diseases GeneRIF Gene Lists
Set type: genes associated with a disease
Resource: https://www.ncbi.nlm.nih.gov/gene/about-generif

Genes (206):
ACE, ACKR3, ACVRL1, ADAM17, ADAM33, ADIPOQ, AGER, AGT, AGTR1, AKT1, ANGPT1, APC, ATP1A2, ATP2A2, BDNF, BMP2, BMP4, BMP7, BMPR1B, BMPR2, CACNA1G, CACNA1H, CAPN1, CAPN2, CASP8,
CASP9, CASR, CAST, CAV1, CBLN2, CCL23, CCN1, CD163, CD36, CD44, CEBPB, CELSR1, CLIC4, CMA1, COL14A1, COL18A1, COL4A5, CRHR1, CRP, CRYAB, CSF2, CST3, CTBP1, CTNNB1, CXCL10,
CXCL12, CXCL13, CYP11B2, CYP1B1, DAAM1, DNAJB1, DNM1L, DROSHA, EDN1, EDNRA, EDNRB, EGFR, EGR1, EIF2AK4, ENG, ENTPD1, ERVK-6, F2RL1, F3, FASLG, FGF2, FHL1, FLT4, FOS, FOSL2,
FOXM1, FZD1, G6PC3, GATA2, GATA6, GDF15, GDF2, GPLD1, GUCY1A1, HEY1, HGF, HIF1A, HLA-DQB1, HLA-DRB1, HMGA1, HMGB1, HTR2A, ICAM1, ID1, ID3, IFNA1, IFNAR1, IFNB1, IL13, IL1R1,
IL21, IL32, IL33, IL33R, IL6, ITGA3, KCNA5, KCNK3, KLF2, KLF4, KLF5, LEP, LEPR, LGALS3, LMOD1, MAOA, MAPK8, MEF2C, MEP1B, MIF, MIR124-1, MIR150, MIR204, MIR206, MIR210,
MIR27B, MIR29A, MIR424, MIR503, MMP19, MMP2, MTOR, MYD88, MYOCD, NFATC3, NFKB1, NNMT, NOS3, NOTCH1, NOTCH4, NOX4, NPPB, NTRK2, OGT, PARP1, PDGFB, PDGFRB, PDHA1, POU5F1, PPARD,
PRKACA, PRKG1, PRL, PTGIS, PTGS2, PTPA, PXN, RHOB, RICTOR, ROBO4, ROCK1, ROCK2, SERPINE1, SIRT3, SLC6A4, SLIT2, SMAD1, SMAD2, SMAD3, SMAD4, SMAD5, SMAD6, SMAD9, SOD3, SPP1,
SRC, STAT3, STAT5A, STAT5B, TBX4, TERT, TGFB1, TGFBR1, TGFBR2, TGFBR3, TGM2, THBS1, THY1, TIMP4, TLR3, TMEM70, TNF, TNFRSF11B, TNFSF10, TNFSF12, TNNT2, TOPBP1, TPT1, TRPC3, TRPC4,
TRPC6, VANGL2, VCAM1, VEGFA, VIP, XDH
